Organism: Mus musculus
Source: miEAA, miRPathDB GO Biological process mature

microRNAs (6):
- mmu-miR-206-3p
- mmu-miR-27a-5p
- mmu-miR-378b
- mmu-miR-1a-3p
- mmu-miR-463-3p
- mmu-miR-151-3p

microRNA set: response to peptide hormone
